# myoclonus, familial

Organism: Homo sapiens
Source: GenCC gene-disease validity submissions

Genes (1):
- NOL3 (nucleolar protein 3): supportive (autosomal dominant, Orphanet) PMID:22926851

Identifier: MONDO:0013981
